GO term: positive regulation of mammary stem cell proliferation
Species: Homo sapiens
Database: Gene Ontology annotations
Description: Any process that activates or increases the frequency, rate or extent of mammary stem cell proliferation.
Identifier: GO:2000103
Parent terms: is a positive regulation of cell population proliferation; is a positive regulation of developmental process; is a positive regulation of multicellular organismal process; is a regulation of mammary stem cell proliferation
Regulates: positively regulates mammary stem cell proliferation
Aspect: biological process
Evidence codes: IEA electronic annotation

Genes annotated directly (1):
- LBH (LBH regulator of Wnt signaling pathway): involved in, IEA
